GO term: cellular response to toxic substance
Species: Homo sapiens
Database: Gene Ontology annotations
Description: Any process that results in a change in state or activity of a cell (in terms of movement, secretion, enzyme production, gene expression, etc.) as a result of a toxic stimulus.
Identifier: GO:0097237
Parent terms: is a response to toxic substance; is a cellular response to chemical stimulus
Child terms with annotated genes: cellular response to mycotoxin (1); cellular detoxification (115)
Aspect: biological process
Evidence codes: IDA direct assay; IEA electronic annotation; IMP mutant phenotype; TAS traceable author statement

Genes annotated directly (4):
- EDN1 (endothelin 1): involved in, IDA PMID:30990108; IEA
- OPRD1 (opioid receptor delta 1): involved in, IDA PMID:24613828
- PINK1 (PTEN induced kinase 1): involved in, TAS PMID:18221368; IEA
- PRKN (parkin RBR E3 ubiquitin protein ligase): involved in, IMP PMID:12628165; IEA

Genes annotated directly: involved in, IEA (6):
PTPN13, EDNRA, TRPA1, FIS1, KCNC2, TNF

Further genes annotated to more specific terms (116):
IPCEF1, ALDH2, ABCB6, GSTA1, MB, GSTK1, EPX, AQP8, SLC22A2, TXNRD1, PTGS2, GATD1, MTARC2, TPO, MTARC1, MPO, HBA1, MGST3, ADH5, ALB, TXNDC2, CCS, PRDX5, GPX7, SELENOT,
CLIC1, SOD1, AIFM2, CLIC2, NQO1, MT3, PRDX3, PNKD, SOD2, PRDX1, RDH11, PRXL2A, SELENOF, LPO, ESD, MGST1, SUCLA2, GPX2, PTGES, GPX4, SOD3, GSTM2, NOS3, SLC11A1, TXNRD3,
ATP7A, SLC39A8, GPX8, PXDN, ADH4, GSTA2, ALDH1A1, GPX3, PARK7, PRDX6, PRDX2, GPX6, TP53INP1, ADK, ALOX5AP, SESN2, PTGS1, AKR1B10, PGP, RAB40B, GSTZ1, MGST2, GSTO1, GSTT1, SLC29A4,
RAB29, PRDX4, APOM, TXN, SELENOS, ALDH3A1, PXDNL, GPX5, CAT, RDH12, CLYBL, CP, NXN, MAPDA, TXNRD2, LANCL1, SUCLG1, FABP1, ABCG2, UBIAD1, AKR1A1, CYGB, LTC4S, GSTM3, CERS1,
SRXN1, GSTO2, APOA4, GPX1, GSTM1, HAGH, SESN1, APOE, TST, DUOX2, ATP7B, GSTP1, GSR, AMBP, HBB, AUH
